microRNA set: GO0030521 androgen receptor signaling pathway
Species: Homo sapiens
Database: miEAA, miRWalk GO mature

microRNAs (120):
hsa-let-7b-5p hsa-let-7d-5p hsa-let-7e-5p hsa-miR-1-3p hsa-miR-100-5p hsa-miR-101-3p hsa-miR-103a-3p hsa-miR-106a-5p hsa-miR-106b-5p hsa-miR-107 hsa-miR-10a-5p hsa-miR-122-5p hsa-miR-1226-3p hsa-miR-124-3p hsa-miR-1250-5p hsa-miR-125a-5p hsa-miR-125b-5p hsa-miR-1260b hsa-miR-1303 hsa-miR-130b-3p hsa-miR-132-3p hsa-miR-133a-3p hsa-miR-137-3p hsa-miR-141-3p hsa-miR-146a-5p
hsa-miR-146b-5p hsa-miR-149-5p hsa-miR-151a-3p hsa-miR-155-5p hsa-miR-15a-5p hsa-miR-15b-5p hsa-miR-16-5p hsa-miR-17-5p hsa-miR-181a-2-3p hsa-miR-181a-5p hsa-miR-181b-5p hsa-miR-185-5p hsa-miR-186-5p hsa-miR-18a-3p hsa-miR-18a-5p hsa-miR-18b-5p hsa-miR-192-5p hsa-miR-193b-3p hsa-miR-195-5p hsa-miR-196a-5p hsa-miR-197-3p hsa-miR-19a-3p hsa-miR-19b-3p hsa-miR-200a-3p hsa-miR-200c-3p
hsa-miR-205-5p hsa-miR-208a-3p hsa-miR-20a-5p hsa-miR-21-5p hsa-miR-212-3p hsa-miR-214-3p hsa-miR-215-5p hsa-miR-22-5p hsa-miR-221-3p hsa-miR-222-3p hsa-miR-23a-3p hsa-miR-23b-3p hsa-miR-24-3p hsa-miR-26a-5p hsa-miR-26b-5p hsa-miR-296-3p hsa-miR-29a-3p hsa-miR-29b-3p hsa-miR-30a-5p hsa-miR-30c-5p hsa-mir-31 hsa-miR-31-3p hsa-miR-31-5p hsa-miR-320a-3p hsa-miR-320c
hsa-miR-324-3p hsa-miR-326 hsa-miR-328-3p hsa-miR-331-3p hsa-miR-335-5p hsa-miR-339-5p hsa-miR-33a-5p hsa-miR-342-5p hsa-miR-346 hsa-miR-34a-5p hsa-miR-361-5p hsa-miR-365a-3p hsa-miR-375-3p hsa-miR-378a-5p hsa-miR-421 hsa-miR-423-3p hsa-miR-423-5p hsa-miR-424-5p hsa-miR-425-3p hsa-miR-425-5p hsa-miR-454-3p hsa-miR-484 hsa-miR-488-5p hsa-miR-500a-3p hsa-miR-503-5p
hsa-miR-532-3p hsa-miR-590-3p hsa-miR-615-3p hsa-miR-675-5p hsa-miR-7-5p hsa-miR-744-5p hsa-miR-760 hsa-miR-766-3p hsa-miR-769-3p hsa-miR-877-3p hsa-miR-877-5p hsa-miR-9-5p hsa-miR-92a-3p hsa-miR-92b-3p hsa-miR-93-3p hsa-miR-93-5p hsa-miR-96-5p hsa-miR-98-5p hsa-miR-99a-5p hsa-miR-99b-3p
